# ZNF567 (zinc finger protein 567)

Organism: Homo sapiens
Source: ChEA3, Enrichr query co-occurrence library
Content: the 300 genes that most often appear with the factor in gene lists submitted for enrichment analysis

Co-occurring genes (298):
EGR1, NCOA3, ZNF260, ZNF420, ZNF529, ZNF566, POLR1B, ZNF253, ZNF83, ZFP82, ZNF614, LCOR, ZNF829, ZNF227, ZNF461, ZNF850, ZNF675, ZNF91, HOOK2, ZNF615, ZNF551, ZNF569, ZNF345, ZNF180, ZNF480,
ZNF92, GNPDA1, ARHGAP42, ZNF570, SMC3, ZNF267, POLR1G, BHLHE40, ZNF268, ZNF585A, ZNF616, ZNF107, ZNF845, ZNF43, LRIG1, ZNF571, PMAIP1, ZNF568, PIGU, PTBP2, ZNF14, ZNF136, PXDN, ZNF585B, ZNF12,
ABCB1, FEM1C, EFNA2, MYSM1, HOOK1, KLF12, SERPINB8, ZFP14, B3GNT2, CDC7, ARID5B, ZNF678, PHF3, ATF3, ZNF184, ADM, ZNF146, ZNF320, CHEK2, ZNF708, ZNF776, DDIT4, MATR3, ZNF607, FOS,
ZNF84, ZNF680, HNRNPU, CHD9, AURKB, KLHL24, ZNF644, CTDSP2, RBAK, POPDC1, ZNF468, TMPO, ZNF10, ZNF302, ZNF85, ZNF431, CDKN1A, G2E3, MIER3, ZNF140, ZNF493, GDF15, CENPF, ID3, PRP4K,
HHAT, RGS2, CITED2, PDPK1, ZFP30, ZNF507, ZMYM2, VSIG2, SOX4, ZNF606, ZNF350, ZNF426, EPRS1, NR4A2, JUN, FAM111B, FAM169A, ZNF45, ZNF780B, COLEC11, MELTF, ZNF304, ZNF649, FANCA, DUSP5,
ZNF226, ARL4C, CADPS2, ZNF711, OXR1, ZNF33A, ZNF701, FAM117B, USP1, PLEKHA1, ATRX, PPM1A, ZNF331, ZNF273, CCN2, HYCC2, CHML, FZD9, PKN1, ZNF432, CDK6, KBTBD8, OSER1, GATD3, ZNF222,
MLF2, BRWD1, DUSP12, ZNF470, PRNP, ZZZ3, SYTL2, PHIP, RHOB, ZNF254, ZNF134, ZNF382, CREBRF, SLC39A10, ESF1, KRCC1, RORA, IFIT3, ZNF300, ZNF256, SAMD9, BCLAF1, ZNF283, THBS1, ZNF93,
FBXO28, SIRT1, DUSP6, MEF2C, CHD6, CISD2, ZNF239, ZNF329, ZNF519, BPTF, LUC7L3, INTS6, CELSR1, ANKRD12, SMAD7, CEMIP2, ZNF121, ZNF559, ZNF527, PRKACB, TSC22D2, SAMD9L, ZNF112, BIRC3, USP25,
SATB1, IFIT1, ZNF354A, ZNF266, INSL6, HMGB2, STAG2, PLK2, NIPBL, MSH6, ZNF790, ZNF793, SLC38A1, FNBP1L, TXNIP, CCN1, TOPORS, DMTF1, GLCCI1, CEBPZ, SGK1, IVNS1ABP, QSER1, HIF1A, VCAN,
SMIM29, MIS18BP1, AKAP9, NFAT5, CKAP2, NRIP1, MSH2, LONP1, KMT5B, ZNF33B, AKT3, SKIL, CENPE, USP47, EEA1, ZBTB11, ZNF681, POU2F1, NABP1, UGCG, WEE1, SYNCRIP, ZFX, KLHL15, BIRC5,
IL6ST, SRCAP, RNF138, KIF11, ADD3, ZNF234, RESF1, ZNF416, ZNF248, ZNF30, ZNF700, CXCR4, CCNT2, PNISR, N4BP2L2, ZNF25, SESN1, RBM25, MBNL2, AZIN1, RNF141, ZNF639, ZNF502, SGO2, RB1CC1,
DCAF17, SP3, CCNE2, OTUD4, SLC38A2, MORC3, ZNF383, ZNF544, PTP4A3, YOD1, CDC6, RMI1, RPAP3, MALAT1, SLC7A11, CPA4, MAP4K5, E2F8, CHORDC1, MBIP, PIK3R1, RBM26, CHD1
